Organism: Homo sapiens
Source: Probes & Drugs

Targets (5):
- MEN1 (menin 1): biochemical pActivity 4.4
- TGR: biochemical pActivity 4.05
- KMT2A (lysine methyltransferase 2A): biochemical pActivity 4.4
- FBXO3 (F-box protein 3): biochemical pActivity 5.5
- FFP: biochemical pActivity 4.05

Compound: PD232580
